membrane protein proteolysis (GO:0033619)
Danio rerio, FishEnrichr library GO Biological Process GeneRIF

Set type: genes linked to the term through PubMed papers that mention both

Genes (9):
ccdc136b foxo1a gpc4 ndufaf7 pappa2 ppp3ca prickle1a rnf121 trim63a
